Organism: Homo sapiens
Source: Harmonizome dataset Tabula Sapiens Gene-Cell Associations
Set type: cell type
Association: gene-cell type associations by differential expression of gene across cell types
Measurement: gene expression by RNA-seq

Genes (100):
ZDHHC19, PROK2, FFAR2, ADGRG3, CD177, CSF3R, G0S2, CST7, CXCR1, IFITM2, BCL2A1, CMTM2, FPR2, TNFRSF10C, VNN2, NAMPT, DGAT2, FCGR3B, CSF2RB, AQP9, CXCR2, BASP1, MBOAT7, PLEK, MXD1,
HPSE, ADAM8, IL1RAP, FPR1, SLC26A8, STXBP2, PFKFB3, LITAF, SLC2A3, MCEMP1, IVNS1ABP, GCA, TREML2, LIMK2, SRGN, LRG1, MCTP2, DYSF, XPO6, R3HDM4, CACNA1E, ADGRE2, MGAM, CYTH4, ITGAX,
SLC2A14, S100A12, EFHD2, RNF149, SLC25A37, RHOG, CR1, PPM1N, RGL4, CDKN2D, DMRTC2, SORL1, ABTB1, NABP1, SHKBP1, FAM53C, ZDHHC18, FCGR2A, LYN, VPS9D1, ALOX5AP, PYGL, SIRPB1, IL18R1, ALPL,
ACSL1, PTPRE, CARD16, IL18RAP, ADM, QPCT, EXOSC4, LMNB1, FUT7, IL4R, MX2, MKNK1, SIGLEC5, NCF4, INSL3, F5, PHACTR1, IFITM1, CDK5RAP2, IL2RG, IGSF6, FCER1G, TDRD9, SLC16A3, PLB1

Gene list: Trachea-neutrophil
neutrophil from trachea associated with CL_0000775 (Tabula Sapiens)
